# long chain 3-hydroxyacyl-CoA dehydrogenase deficiency

Organism: Xenopus laevis
Source: Alliance of Genome Resources disease annotations
Evidence codes: IEA electronic annotation

A lipid metabolism disorder characterized by early-onset cardiomyopathy, hypoglycemia, neuropathy, and pigmentary retinopathy, and sudden death that has material basis in homozygous or compound heterozygous mutations in the gene encoding long-chain hydroxyacyl-CoA dehydrogenase. The effect of the mutation on enzyme activity results solely from a deficiency in long-chain 3-hydroxyacyl-CoA dehydrogenase.

Associated genes (2):
- hadha.L (hydroxyacyl-CoA dehydrogenase trifunctional multienzyme complex subunit alpha L homeolog): implicated via orthology, IEA based on HADHA (Hsa)
- hadha.S (hydroxyacyl-CoA dehydrogenase trifunctional multienzyme complex subunit alpha S homeolog): implicated via orthology, IEA based on HADHA (Hsa)

Identifier: DOID:0061186
Synonyms: deficiency of long-chain 3-hydroxyacyl-coenzyme A dehydrogenase; deficiency of long-chain acyl-CoA dehydrogenase; LCHADD; LCHAD deficiency; LCHAD deficiency with maternal acute fatty liver of pregnancy; long-chain acyl-CoA dehydrogenase deficiency
Parent terms: is a autosomal recessive disease; is a lipid metabolism disorder
